Gene set: PMC10537516__F1
Species: Homo sapiens
Database: Harmonizome dataset PFOCR Pathway Figure Associations 2024
Description: IL-15 and N-803 for HIV Cure Approaches (Pathway Figure Optical Character Recognition, )
Study: PMC10537516
Link: https://pfocr.wikipathways.org/figures/PMC10537516__F1.html
Set type: pathway
Association: protein-pathway associations extracted from figures in published literature
Measurement: association by literature curation

Genes (7):
- IL15RA (interleukin 15 receptor subunit alpha)
- JAK1 (Janus kinase 1)
- JAK3 (Janus kinase 3)
- PIAS3 (protein inhibitor of activated STAT 3)
- PTPN1 (protein tyrosine phosphatase non-receptor type 1)
- PTPN2 (protein tyrosine phosphatase non-receptor type 2)
- SOCS3 (suppressor of cytokine signaling 3)
